Set: mismatch repair (GO:0006298)
Species: Danio rerio
Database: FishEnrichr library GO Biological Process 2018
Set type: genes annotated to a Gene Ontology biological process

Genes (14):
exo1 mlh1 mlh3 msh2 msh3 msh4 msh5 msh6 pcna pms1 pms2 rnaseh2a rpa3 xpc
